MAPK12 (mitogen-activated protein kinase 12)
Homo sapiens, KEA3, PhosphoNetworks.rawKSI library

Content: substrates found on protein microarrays (PhosphoNetworks)

Substrates (31):
- PER1 (period circadian regulator 1)
- UBXN1 (UBX domain protein 1)
- ASAP3 (ArfGAP with SH3 domain, ankyrin repeat and PH domain 3)
- FGR (FGR proto-oncogene, Src family tyrosine kinase)
- MAGEB6 (MAGE family member B6)
- PTBP1 (polypyrimidine tract binding protein 1)
- NFATC4 (nuclear factor of activated T cells 4)
- CIAO1 (cytosolic iron-sulfur assembly component 1)
- ZNF280C (zinc finger protein 280C)
- RPA2 (replication protein A2)
- SOX10 (SRY-box transcription factor 10)
- EEF1D (eukaryotic translation elongation factor 1 delta)
- PRKACA (protein kinase cAMP-activated catalytic subunit alpha)
- GPBP1L1 (GC-rich promoter binding protein 1 like 1)
- CSTF2T (cleavage stimulation factor subunit 2 tau variant)
- FOXP4 (forkhead box P4)
- SFMBT1 (Scm like with four mbt domains 1)
- HLCS (holocarboxylase synthetase)
- MTA1 (metastasis associated 1)
- ASPSCR1 (ASPSCR1 tether for SLC2A4, UBX domain containing)
- KHDRBS2 (KH RNA binding domain containing, signal transduction associated 2)
- ETS1 (ETS proto-oncogene 1, transcription factor)
- MDM4 (MDM4 regulator of p53)
- EXOSC7 (exosome component 7)
- NUP133 (nucleoporin 133)
- WDR45B (WD repeat domain 45B)
- RBM17 (RNA binding motif protein 17)
- OTUD7B (OTU deubiquitinase 7B)
- EIF4B (eukaryotic translation initiation factor 4B)
- RPS6KA2 (ribosomal protein S6 kinase A2)
- CSRP3 (cysteine and glycine rich protein 3)
